# Chloride channel subunits (CLC)

Organism: Drosophila melanogaster
Source: FlyBase gene groups

Ligand-gated chloride channel subunits (LGCC) (12):
alka, CG6927, CG8916, GluClalpha, Grd, HisCl1, Lcch3, ort, pHCl-1, pHCl-2, Rdl, SecCl

Voltage-gated chloride channel subunits (CL-VG) (3):
- subdued (subdued)
- ClC-a (Chloride channel-a)
- GPHR (Golgi pH Regulator)

Calcium-activated chloride channel subunits (CACC) (11):
- Axs (Abnormal X segregation)
- Best3 (Bestrophin 3)
- wwk (white walker)
- Best1 (Bestrophin 1)
- subdued (subdued)
- tty (tweety)
- Best4 (Bestrophin 4)
- CG10353 (uncharacterized protein)
- CG3638 (uncharacterized protein)
- CG6938 (uncharacterized protein)
- Best2 (Bestrophin 2)

Intracellular chloride channel family (CLIC) (1):
Clic

Identifier: FBgg0000553
Parent terms: subgroup of Ion channels by conductance (ICC)
Child terms with annotated genes: Ligand-gated chloride channel subunits (LGCC) (12); Voltage-gated chloride channel subunits (CL-VG) (3); Calcium-activated chloride channel subunits (CACC) (11); Intracellular chloride channel family (CLIC) (1)
